cytoskeleton-dependent cytokinesis (GO:0061640)
Caenorhabditis elegans, WormEnrichr library Coexpression Predicted GO Biological Process 2018

Set type: genes predicted for the term from their co-expression with genes already linked to it

Genes (156):
abi-1 ani-1 apx-1 ari-1.4 atx-3 cdc-25.1 cdc-48.1 cdt-2 cec-10 ced-3 ced-9 cgh-1 chin-1 chk-1 chl-1 clk-2 cpar-1 cpb-3 cpg-1 cye-1 cyk-4 cyp-31A2 cyp-31A3 daf-18 daz-1
dna-2 dog-1 drp-1 dscc-1 ect-2 egg-4 egg-5 elli-1 ergo-1 exo-3 fsn-1 gfat-2 gla-3 gld-1 gld-3 gld-4 glh-2 glp-1 gon-14 gon-4 gpd-1 gpd-4 hat-1 hcp-1 hcp-4
him-1 hira-1 hmg-12 hop-1 hpr-17 hrde-1 hsr-9 icp-1 ifet-1 ima-1 ima-2 ints-2 inx-14 inx-22 isw-1 K12D12.5 kca-1 kin-4 klp-19 lem-4 let-99 lex-1 lin-54 marc-3 mcm-10
meg-1 meg-2 meg-3 meg-4 mel-28 mes-1 mes-4 mex-1 mex-5 mex-6 mre-11 mrp-4 mrp-7 msh-6 mut-7 nasp-2 nos-1 nos-3 npp-10 npp-14 npp-3 npp-7 npp-8 npp-9 ntl-2.2
oma-2 orc-1 par-3 pgap-1 pie-1 pig-1 plk-1 plk-2 pold-1 pole-1 puf-3 puf-5 puf-6 puf-8 pup-2 rcor-1 rga-3 rme-2 rnp-8 rpn-2 rsa-2 samp-1 scc-1 sep-1 sip-1
smc-4 smgl-2 snpc-1.2 spd-2 spn-4 sqv-5 srgp-1 such-1 sun-1 sup-17 T12C9.7 tbc-2 tbc-20 tdpt-1 tim-1 tpxl-1 uba-1 ufd-3 ulp-2 unc-71 usip-1 wago-4 wee-1.3 xpf-1 Y57A10A.31
zif-1 zipt-7.1 zwl-1 zyg-11 zyg-12 zyg-9
